# ceratobranchial 3 cartilage

Organism: Danio rerio
Source: ZFIN single-gene phenotypes, by affected structure or process
Aspect: zebrafish anatomy

Ceratobranchial cartilage that is bilaterally paired and articulates laterally with epibranchial 3 cartilage or bone.

Genes whose perturbation gives this phenotype (16):
- acvr2aa (activin A receptor type 2Aa): (aplastic) WT + MO1-acvr2aa ZDB-PUB-050701-3
- cdc16 (cell division cycle 16 homolog (S. cerevisiae)): (decreased length) cdc16<s517/s517> (TL) ZDB-PUB-061227-18
- chd7 (chromodomain helicase DNA binding protein 7): (decreased length) chd7<sr5/sr5> ZDB-PUB-221227-3
- dmrt2b (doublesex and mab-3 related transcription factor 2b): (morphology) dmrt2b<ioz21/ioz21> (TU) ZDB-PUB-181021-1; (decreased size) dmrt2b<ioz21/ioz21> (TU) ZDB-PUB-181021-1; (decreased size) TU + MO3-dmrt2b ZDB-PUB-181021-1; 1 more
- edn1 (endothelin 1): (absent) WT + MO1-edn1 + MO4-tp53 ZDB-PUB-170122-1
- kat2a (lysine acetyltransferase 2A): (decreased amount) kat2a<co1007/co1007> (AB) ZDB-PUB-181115-3
- kat2b (lysine acetyltransferase 2B): (decreased amount) kat2b<co1008/co1008> (AB) ZDB-PUB-181115-3
- lrp5 (low density lipoprotein receptor-related protein 5): (aplastic) y1Tg + MO3-lrp5 + MO4-lrp5 ZDB-PUB-150630-2; (aplastic) WT + MO3-lrp5 + MO4-lrp5 + MO4-tp53 ZDB-PUB-150630-2; (aplastic) WT + CRISPR1-lrp5 + CRISPR2-lrp5 ZDB-PUB-150630-2; 1 more
- mars1 (methionyl-tRNA synthetase 1): (aplastic) mars1<hi4134Tg/hi4134Tg> ZDB-PUB-131121-26
- med14 (mediator complex subunit 14): (absent) med14<s231/s231> ZDB-PUB-151111-3
- nup62l (nucleoporin 62 like): (chondrocyte disorganized) nup62l<zf3224/zf3224> (AB) ZDB-PUB-190908-1
- pax1a (paired box 1a): (absent) WT + MO1-pax1a ZDB-PUB-200221-5; (decreased length) WT + MO1-pax1a ZDB-PUB-200221-5
- pax1b (paired box 1b): (decreased length) WT + MO3-pax1b ZDB-PUB-200221-5; (absent) WT + MO3-pax1b ZDB-PUB-200221-5
- prdm1a (PR domain containing 1a, with ZNF domain): (absent) prdm1a<m805/m805> ZDB-PUB-121120-12; (absent) WT + MO2-prdm1a ZDB-PUB-121120-12
- ser: (absent) ser<tk18/tk18> ZDB-PUB-970210-29
- smarcal1 (SWI/SNF related, matrix associated, actin dependent regulator of chromatin, subfamily a-like 1): (aplastic) AB + MO1-smarcal1 ZDB-PUB-100105-21

Identifier: ZFA:0001518
Parent terms: is a ceratobranchial cartilage; part of pharyngeal arch 5 skeleton
